# DNAJC8

Organism: Homo sapiens
Source: Harmonizome dataset Pathway Commons Protein-Protein Interactions
Set type: interacting protein
Association: protein-protein associations from low-throughput or high-throughput protein-protein interaction data
Measurement: association by data aggregation

DnaJ (Hsp40) homolog, subfamily C, member 8.  (NCBI Entrez Gene Database, 22826)

Genes (170):
AMMECR1L, ANAPC15, ANXA1, ANXA2, APEX1, APP, ASXL1, AURKA, C1orf35, C8orf33, CALU, CCDC28A, CCDC97, CCNB3, CCNG1, CHERP, CLIP4, CNOT8, CRTAP, CSNK2A2, CTNNB1, CTTN, CWC27, CYREN, DDX42,
DDX46, DDX55, DENND6B, DEXI, DHX15, DRAP1, DUX3, DYNC1I1, EBAG9, EHHADH, EIF1AY, EIF2S2, ELOF1, EPB41L4A, FBXO25, FGF12, FOS, GARIN6, GCC1, GH1, GLIPR2, GPATCH11, GTF2F2, HECW2, HMGA1,
HMGB1, HMGB2, HMGB3, HMGN3, HNRNPA1, HNRNPAB, HNRNPD, HNRNPDL, HNRNPL, HRAS, HSPA1B, HSPD1, HTATSF1, HYCC2, IFRD2, IKBKG, INTS3, IPPK, KANSL2, KDM4D, KLF3, MAP2, MAPKAPK3, MAPKAPK5, METAP2,
MSL3, NCBP3, NOC2L, NOL7, NOP16, NOPCHAP1, NR4A1, NRG1, NUCLEOLIN, OLA1, OTUD6B, P3H1, PA2G4, PCBP1, PCLO, PDAP1, PHF5A, PIN4, POLB, PPARG, PPP1R8, PPP2R3B, PRR15, PSIP1, PSMD4,
PTBP1, RABEPK, RAD51AP1, RAP1A, RBM17, RBM39, RCC1, RPL22, RPL23A, RPL29, RPL30, RPL39L, RPS28, SART3, SERTAD1, SF3A1, SF3A2, SF3A3, SF3B1, SF3B2, SF3B3, SF3B4, SF3B5, SKIC8, SLAIN2,
SMNDC1, SNRPA1, SNRPB, SNRPB2, SNRPD1, SNRPD2, SNRPD3, SNRPE, SNRPF, SNRPG, SNRPN, SPACA9, SPANXN4, SPC24, SPRR4, SRP19, SRPK1, SRPK2, SRRM1, SRRM2, SRSF1, SRSF5, SRSF9, SSB, SUMO2,
SUPT16H, SYNCRIP, TBC1D22B, TERF1, TMA7, TMEM252, TPX2, TRAP1, TRIM44, TTC33, TTLL7, U2SURP, UBC, UBD, UBE2S, VCY, VRK1, WDR5, XRCC6, ZNF239

Link: http://www.ncbi.nlm.nih.gov/gene/22826
